Organism: Homo sapiens
Source: ChEA3 tissue library, skin
Content: genes co-expressed with the factor in samples of this tissue

Co-expressed genes (300):
CNTNAP3B, LRIG2, PCMTD1, FAM153B, TAF1, FAM221A, SIAH1, UVSSA, ZNF273, ZFP14, SH3BP2, ZNF431, RCOR3, CA13, MTHFD2L, SCD5, CD1A, FRK, KCNV1, ZC2HC1A, MYB, CH507-9B2.9, USP32P1, FAM76B, RP11-504P24.3,
FSIP2, ODF2L, KMT2E, ATAD2B, KPNA5, SRRM1, CHPT1, ZNF677, GABPB2, ANKRD46, CD1E, SLC71A3P, ZNF548, GLCCI1, PPP1R2, RPS6KA5, HYCC2, TNFRSF13C, ZBTB18, SLC22A3, TMEM106B, FBXW7, TMEM212, SULT1B1, GLB1L3,
MKRN1, TPH2, TFAP2C, SMIM14, CLIP4, PREPL, WDPCP, CFAP69, ZBTB43, CLCN3, SNIP1, ASTN2, INTU, CDC37L1, MIPOL1, ADAM32, TRAPPC3L, ARHGAP12, ETFBKMT, TMEM45A, SHPRH, CARD8, NXNL2, NEDD4, CCDC122,
PLEKHA1, SLC22A5, RPAP2, YTHDC2, ZDHHC21, CCDC144A, ATP9B, ABO, GIPC2, FAM153A, SFT2D2, YTHDC1, RAB14, ZBTB25, NPY1R, MAP4K5, ARGLU1, C11orf71, AC025335.1, ACADL, ID4, CPEB2, HTN1, ZSCAN30, USP6,
TRA2A, RNF149, L3MBTL4, CLDN8, POLR2M, HTRA4, PANK1, RALYL, CLPX, KIF21A, SLC25A30, ANKRD36BP2, SLFN12L, FAM135A, ZFAND6, TANC1, LDHAL6CP, NOPCHAP1, CYSLTR1, PDCD4, MYLK4, STARD8, AADACL2, N4BP2L1, BCL11B,
NEBL, RP11-493E3.1, MBTD1, SLC15A1, TBC1D8B, ARHGAP15, HACE1, PUS7L, SPATA6L, EXOSC6, HIPK1, EYS, AP002962.1, TBC1D32, CDC42SE2, TMEM182, BRWD3, RAB2B, CYP46A1, REST, OTUD1, CFAP54, BTC, PSMD5, RAB6A,
SEH1L, CD9, LRRC1, TCAF2, RP11-749H20.3, RABL2A, ZDHHC15, MAT2B, P2RY14, GAN, ZRANB2, MOB1B, TMEM168, KCNE4, SPAG16, NAB1, MAF, MANSC1, AFTPH, POTEC, PCDHA4, CLEC2A, GRAMD4P3, GABARAPL2, CNOT2,
RAB1A, TRIT1, ALG13, AXIN2, ASB4, FAM204A, SHTN1, CCDC169, ASB3, ANKRD42, XK, CHRFAM7A, TRIM22, TAPT1, OARD1, KHDC4, RAB3D, EIF4E, YPEL2, ENDOU, XRCC2, ZNF37A, ADH4, NDUFA5, SRSF2,
TPRG1, SOX6, MYLK3, SRGAP2C, MAP3K1, OR11A1, RP11-35D5.4, PPP4R3A, GCH1, HAL, ZNG1F, LINC02898, ZNF550, CTB-95D12.1, ORC4, PCF11, CCDC152, RALA, FBXO3, P2RY1, CSMD3, CNTD1, IQANK1, SPTLC3, PEX11B,
ARPIN, CEP43, NPTN, LDLRAD3, AC005251.3, RPL23, CTD-2287O16.1, CIR1P3, TTC32, TMEM65, RP11-478B9.2, MEAF6, TSPAN13, FCRL5, AFF1, TRAPPC6B, TNFRSF19, RABGAP1L, UBE4B, TMC2, KDM2B, BCL11A, HECA, DMAC2L, RP11-728D14.6,
CLN5, GJA1, FAM228B, HTN3, KYNU, ZNF772, RP11-241F15.3, PPP6C, REXO1L1P, FAM241A, RP11-569G9.7, TRIM60P17, YTHDF2, GATM, PSMG4, KMO, RP11-715F3.1, ZNF37BP, ATP10B, BCO2, ADGRG4, CTDSPL2, CCL15-CCL14, DDHD1, RAB40B,
AC002310.17, RP11-213G2.5, CPEB3, SS18L1, OTUD7A, PCMTD2, SCAI, PACRGL, SMARCA2, TOGARAM2, TECRL, LSM14A, AL022344.2, MARCHF1, HP1BP3, HNRNPH1, ADAMTSL3, MBNL2, FTO, MAB21L3, RP11-375N15.1, KLF8, PPM1B, TPRXL, ZPBP

Transcription factor: ZNF224 (zinc finger protein 224)
